# Highly expressed in H9 differentiated

Organism: Mus musculus
Source: miEAA, Cellular miRNAome Highly expressed mature

microRNAs (7):
mmu-miR-302a-3p, mmu-miR-92b-3p, mmu-miR-92a-3p, mmu-miR-302a-5p, mmu-miR-191-5p, mmu-miR-26a-5p, mmu-miR-182-5p
